MP_NON_MIDLINE_CLEFT_UPPER_LIP
Mus musculus, MSigDB 2026.2.Mm, Mammalian Phenotype Ontology

a cleft of the upper lip affecting the lateral portions rather than the center (midline/median region) of the upper lip

Exact source: MP:0031446

Members (8):
- Dzip1l (DAZ interacting protein 1-like)
- Esrp1 (epithelial splicing regulatory protein 1)
- Gli3 (GLI-Kruppel family member GLI3)
- Pgap2 (post-GPI attachment to proteins 2)
- Tbx10 (T-box 10)
- Tmem107 (transmembrane protein 107)
- Wdr19 (WD repeat domain 19)
- Zeb1 (zinc finger E-box binding homeobox 1)
